Organism: Homo sapiens
Source: Harmonizome dataset GO Molecular Function Annotations 2015
Set type: molecular function

Genes (9):
- ADIPOQ (adiponectin, C1Q and collagen domain containing)
- AGRN (agrin)
- FCN1 (ficolin 1)
- L1CAM (L1 cell adhesion molecule)
- SELE (selectin E)
- SELP (selectin P)
- ST8SIA2 (ST8 alpha-N-acetyl-neuraminide alpha-2,8-sialyltransferase 2)
- ST8SIA3 (ST8 alpha-N-acetyl-neuraminide alpha-2,8-sialyltransferase 3)
- ST8SIA4 (ST8 alpha-N-acetyl-neuraminide alpha-2,8-sialyltransferase 4)

Set: sialic acid binding
Interacting selectively and non-covalently with sialic acid, any of a variety of N- or O- substituted derivatives of neuraminic acid, a nine carbon monosaccharide. Sialic acids often occur in polysaccharides, glycoproteins, and glycolipids in animals and bacteria. (Gene Ontology, GO_0033691)
Link: http://amigo.geneontology.org/amigo/term/GO:0033691
